Disease: kyphosis
Species: Saccharomyces cerevisiae S288C
Database: Alliance of Genome Resources disease annotations
Description: A bone structure disease that has material basis in an abnormal curvature located in vertebral column.
Identifier: DOID:4667
Synonyms: kyphoses; kyphosis deformity of spine
Parent terms: is a Spinal Curvatures
Child terms with annotated genes: Kahrizi syndrome (1); parastremmatic dwarfism (1)
Evidence codes: IEA electronic annotation

Associated genes (1):
- IKI3 (Elongator subunit IKI3): implicated via orthology, IEA based on ELP1 (Hsa)

Further genes annotated to more specific terms (2):
DFG10, YVC1
